Organism: Caenorhabditis elegans
Source: WormBase anatomy annotations

Genes expressed here (4):
- hcp-3 (Histone H3-like centromeric protein hcp-3): uncertain, WBPaper00005281
- nhr-2 (Nuclear hormone receptor family member nhr-2): uncertain, WBPaper00002779
- elt-6 (Transcription factor elt-6): WBPaper00040986; WBPaper00004833
- egl-18 (Putative transcription factor egl-18): WBPaper00004833

Genes expressed here: WBPaper00040986 (7):
ceh-21 ceh-41 lin-26 madf-10 nhr-25 saeg-2 zip-8

Structure: ABalappppp
embryonic cell
Identifier: WBbt:0006513
Parent terms: is a embryonic cell
